sympathetic neuron projection guidance
Rattus norvegicus, Gene Ontology annotations

The process in which the migration of a sympathetic neuron projection is directed to a specific target site in response to a combination of attractive and repulsive cues.

Identifier: GO:0097491
Synonyms: sympathetic neuron process guidance; sympathetic neuron protrusion guidance; sympathetic neuronal cell projection guidance
Parent terms: is a neuron projection guidance
Aspect: biological process
Evidence codes: IEA electronic annotation; ISO sequence orthology

Genes annotated directly (4):
- Nrp1 (neuropilin 1): involved in, IEA; ISO
- Nrp2 (neuropilin 2): involved in, ISO
- Sema3a (semaphorin 3A): involved in, ISO
- Sema3f (semaphorin 3F): involved in, IEA; ISO
